Organism: Mus musculus
Source: miEAA, SM2miR mature

microRNAs (27):
mmu-miR-106a-5p, mmu-miR-15a-5p, mmu-miR-16-5p, mmu-miR-17-5p, mmu-miR-18a-5p, mmu-miR-191-5p, mmu-miR-192-5p, mmu-miR-194-5p, mmu-miR-195a-5p, mmu-miR-199b-3p, mmu-miR-20a-5p, mmu-miR-25-3p, mmu-miR-27a-3p, mmu-miR-28a-5p, mmu-miR-31-5p, mmu-miR-322-5p, mmu-miR-324-5p, mmu-miR-345-5p, mmu-miR-34a-5p, mmu-miR-350-3p, mmu-miR-361-5p, mmu-miR-362-5p, mmu-miR-365-3p, mmu-miR-375-3p, mmu-miR-378a-3p,
mmu-miR-92a-3p, mmu-miR-93-5p

microRNA set: Tamoxifen
